Organism: Homo sapiens
Source: Probes & Drugs

Targets (5):
- FAP (fibroblast activation protein alpha): cellular pActivity 6.14
- PRTN3 (proteinase 3): biochemical pActivity 6.47
- ELANE (elastase, neutrophil expressed): inhibitor; biochemical pActivity 7.4; cellular pActivity 6.89; drug target
- CELA2A (chymotrypsin like elastase 2A): biochemical pActivity 5.46
- CELA1 (chymotrypsin like elastase 1): biochemical pActivity 5.46

Compound: SIVELESTAT
